Phenotype: Abnormal foveal pit on macular OCT
Species: Homo sapiens
Database: Human Phenotype Ontology gene annotations
Identifier: HP:0030622
Parent terms: is a Abnormal foveal morphology on macular OCT

Genes with this phenotype in their diseases (4):
- AHR (aryl hydrocarbon receptor): foveal hypoplasia 3 (OMIM:620958, 1/1)
- FOXC1 (forkhead box C1): Isolated aniridia (ORPHA:250923, frequent)
- PAX6 (paired box 6): Isolated aniridia (ORPHA:250923, frequent)
- TRIM44 (TRIM family member 44): Isolated aniridia (ORPHA:250923, frequent)
